# adult pancreas

Organism: Homo sapiens
Source: Enrichr library Tissue Protein Expression from Human Proteome Map
Set type: proteins with high abundance in a cell line or tissue by mass spectrometry
Resource: http://www.humanproteomemap.org/index.php

Genes (301):
AADAC, ABCC8, ABCC9, ABTB2, ACR, ADAMTSL2, ADCY9, ADGRE1, ADGRL1, ADRA2A, ALG14, ALLC, ALS2CL, ANGPTL4, ANKUB1, APBB2, APOL6, AQP12A, AQP12B, AQP8, ARMCX2, ARMCX4, ARRDC5, B4GALNT2, BBS4,
BCLAF3, BICC1, BTNL9, C22orf39, C2CD2, C2orf78, C6orf132, C9orf50, CA9, CACFD1, CAMSAP3, CASR, CCDC80, CD300LG, CERCAM, CERS4, CFC1, CFC1B, CFHR4, CHRM3, CHRNA4, CHST2, CHST4, CLDN12, CLEC4G,
COL10A1, COL8A2, CPEB3, CPED1, CPLX1, CRYBA2, CTNND2, CXCL17, CYP39A1, CYP3A5, DEFB1, DEPDC7, DERL3, DYNC2LI1, EEF2KMT, EFNA1, ELFN2, ELK3, ENDOV, EPHX3, ERBB3, ERCC6L2, ERRFI1, FADS2, FAM217B,
FAM47A, FAM86B1, FANCF, FBLN7, FBXO15, FBXW8, FCRL5, FHIP1A, FICD, FOXP4, GAD2, GAL3ST4, GAS2, GATA4, GATA6, GGTLC1, GOLGA6L9, GPATCH2L, GPBP1L1, GPR143, GRB10, GRB7, GRHL2, GRIA1, GRIA2,
GRIK5, GTF2IRD1, HIPK2, HNF1B, HOXB4, HOXB8, HOXC4, HOXD4, HS6ST1, IAPP, IGFBPL1, IL17RB, IL22RA1, INS-IGF2, JAKMIP3, JUN, KBTBD4, KBTBD7, KCNE5, KIAA0319L, KIF26A, KIRREL2, KLHL27, KLHL3, KMT5B,
KRABD3, LAMP3, LDLR, LFNG, LGI3, LOC100134240, LONRF2, LOXL1, LRIG1, LRIG3, LRRC37A, LRRC37A2, LRRC37A3, LRRC8B, LRTM1, LURAP1L, MACC1, MACO1, MAP3K11, METTL6, MID1IP1, MMP12, MMP19, MPPE1, MPPED2,
MSMP, MXRA8, MYO19, NDFIP2, NKD1, NKIRAS1, NOTCH3, NPM2, NPR3, NR4A3, NRXN1, NUPR1, OR13C8, OR6F1, OR8U9, P2RY10, P4HTM, PCDH12, PCDH9, PCDHGA1, PCDHGA10, PCDHGA5, PCDHGA6, PCDHGA8, PCDHGB1,
PCDHGB6, PCED1A, PDGFRL, PDX1, PIAS3, PIGM, PKD1L1, PLA2G12A, PLAAT3, PLAGL1, PLEKHA3, PLEKHH3, PLEKHS1, PLIN5, PLPP2, PLPP5, PLSCR2, PNLIPRP3, POLH, PPARA, PPY, PRDM16, PRMT6, PTPRN2, RAVER2,
REX1BD, RFNG, RGS13, RHBDF1, RIOK3, RNF149, RNF44, RPH3AL, RUFY4, SACK1B, SACK1D, SAXO2, SCOC, SCP2D1-AS1, SDCCAG8, SEC16B, SEMA3G, SERP1, SH2D3A, SH3YL1, SHISAL2B, SLC19A3, SLC1A2, SLC25A21, SLC2A4RG,
SLC30A8, SLC38A2, SLC38A5, SLC38A9, SLC43A1, SLC44A3, SLC46A3, SLC67A2, SMAGP, SMOC2, SNED1, SNX13, SOX13, SPAG4, SPAG5, SPHK2, SPRY1, SPSB4, SRPX2, SS18L1, SSUH2, STK17A, STPG2, SUCO, SULF1,
SUN5, SVBP, TEDC2, TLCD4, TLCD4-RWDD3, TM2D1, TM7SF3, TMC2, TMED6, TMEM120B, TMEM131, TMEM161B, TMEM204, TMEM54, TMEM63C, TRIM6, TTC13, TVP23B, TVP23C, TVP23C-CDRT4, UCN3, UNC50, UNC79, VSTM2L, WDR20,
WFDC8, WNT4, WWOX, XBP1, XPR1, YIPF1, ZAR1L, ZBED6, ZBTB43, ZFP57, ZFP82, ZMYM5, ZNF169, ZNF33A, ZNF404, ZNF436, ZNF470, ZNF503, ZNF561, ZNF566, ZNF580, ZNF583, ZNF618, ZNF620, ZNF829,
ZSCAN4
